# apelin receptor signaling pathway (GO:0060183)

Organism: Danio rerio
Source: FishEnrichr library GO Biological Process GeneRIF Predicted zscore
Set type: genes predicted for the term from their co-expression with genes already linked to it

Genes (125):
- ruvbl2 (RuvB-like AAA ATPase 2)
- gfi1b (growth factor independent 1B transcriptional repressor)
- id1 (inhibitor of DNA binding 1, HLH protein)
- racgap1 (Rac GTPase activating protein 1)
- cdx4 (caudal type homeobox 4)
- dkk1b (dickkopf WNT signaling pathway inhibitor 1b)
- hcfc1a (host cell factor C1a)
- rap1aa (RAP1A, member of RAS oncogene family a)
- dvl2 (dishevelled segment polarity protein 2)
- wnt11 (wingless-type MMTV integration site family, member 11)
- ctcf (CCCTC-binding factor (zinc finger protein))
- foxh1 (forkhead box H1)
- heatr1 (HEAT repeat containing 1)
- sox19a (SRY-box transcription factor 19a)
- asb11 (ankyrin repeat and SOCS box containing 11)
- tbxta (T-box transcription factor Ta)
- foxi1 (forkhead box i1)
- vrtn (vertebrae development associated)
- fgf8a (fibroblast growth factor 8a)
- klf17 (KLF transcription factor 17)
- cyp26a1 (cytochrome P450 family 26 subfamily A member 1)
- mych (myelocytomatosis oncogene homolog)
- gar1 (GAR1 ribonucleoprotein)
- nipblb (NIPBL cohesin loading factor b)
- chrd (chordin)
- tp53 (tumor protein p53)
- ccne1 (cyclin E1)
- akap12b (A-kinase anchoring protein 12b)
- sox32 (SRY-box transcription factor 32)
- hes3 (hes family bHLH transcription factor 3)
- hes6 (hes family bHLH transcription factor 6)
- ccnd1 (cyclin D1)
- esco2 (establishment of sister chromatid cohesion N-acetyltransferase 2)
- etv4 (ETS variant transcription factor 4)
- ror2 (receptor tyrosine kinase-like orphan receptor 2)
- cdk9 (cyclin dependent kinase 9)
- ftr82 (finTRIM family, member 82)
- slc16a1b (solute carrier family 16 member 1b)
- tdgf1 (teratocarcinoma-derived growth factor 1)
- lft1 (lefty1)
- ncaph (non-SMC condensin I complex, subunit H)
- slc43a1a (solute carrier family 43 member 1a)
- mxtx2 (mix-type homeobox gene 2)
- her7 (hairy and enhancer of split related-7)
- uhrf1 (ubiquitin-like with PHD and ring finger domains 1)
- ryk (receptor like tyrosine kinase)
- vox (ventral homeobox)
- nolc1 (nucleolar and coiled-body phosphoprotein 1)
- prdm1a (PR domain containing 1a, with ZNF domain)
- gpc4 (glypican 4)
- dharma (dharma)
- ddx27 (DEAD-box helicase 27)
- vgll4l (vestigial like 4 like)
- elavl1a (ELAV like RNA binding protein 1a)
- mapk14a (mitogen-activated protein kinase 14a)
- sae1 (SUMO1 activating enzyme subunit 1)
- cxcr4a (C-X-C motif chemokine receptor 4a)
- pcna (proliferating cell nuclear antigen)
- chd7 (chromodomain helicase DNA binding protein 7)
- smo (smoothened, frizzled class receptor)
- hspb1 (heat shock protein family B (small) member 1)
- pip5k1aa (phosphatidylinositol-4-phosphate 5-kinase, type I, alpha, a)
- snu13b (SNU13 homolog, small nuclear ribonucleoprotein b (U4/U6.U5))
- wee1 (WEE1 G2 checkpoint kinase)
- leo1 (LEO1 component of Paf1/RNA polymerase II complex)
- elovl7b (ELOVL fatty acid elongase 7b)
- fbl (fibrillarin rRNA 2'-O-methyltransferase)
- tbx16 (T-box transcription factor 16)
- dhx16 (DEAH-box helicase 16)
- sp5l (Sp5 transcription factor-like)
- msgn1 (mesogenin 1)
- lft2 (lefty2)
- efnb2b (ephrin B2b)
- smarca4a (SWI/SNF related BAF chromatin remodeling complex subunit ATPase 4a)
- sox3 (SRY-box transcription factor 3)
- eif4ebp3l (eukaryotic translation initiation factor 4E binding protein 3, like)
- fgf3 (fibroblast growth factor 3)
- nop10 (NOP10 ribonucleoprotein homolog (yeast))
- ssrp1a (structure specific recognition protein 1a)
- gbx1 (gastrulation brain homeobox 1)
- her1 (hairy-related 1)
- ttk (ttk protein kinase)
- tor1 (torsin family 1)
- snai1a (snail family zinc finger 1a)
- cnot8 (CCR4-NOT transcription complex, subunit 8)
- gspt1l (G1 to S phase transition 1, like)
- sox11b (SRY-box transcription factor 11b)
- nucleolin (nucleolin multifunctional protein)
- dtl (denticleless E3 ubiquitin protein ligase adapter)
- rarab (retinoic acid receptor, alpha b)
- smad5 (SMAD family member 5)
- grhl3 (grainyhead like transcription factor 3)
- ezh2 (enhancer of zeste 2 polycomb repressive complex 2 subunit)
- sfrp1a (secreted frizzled-related protein 1a)
- cdt1 (chromatin licensing and DNA replication factor 1)
- cdc25b (cell division cycle 25B)
- bmp2b (bone morphogenetic protein 2b)
- gata6 (GATA binding protein 6)
- gdf3 (growth differentiation factor 3)
- bmp7a (bone morphogenetic protein 7a)
- pou5f3 (POU domain, class 5, transcription factor 3)
- gsc (goosecoid)
- her5 (hairy-related 5)
- arf1 (ARF GTPase 1)
- irx7 (iroquois homeobox 7)
- foxa3 (forkhead box A3)
- avd (avidin)
- arf5 (ADP-ribosylation factor 5)
- rac1a (Rac family small GTPase 1a)
- stm (starmaker)
- hdac1 (histone deacetylase 1)
- brd2a (bromodomain containing 2a)
- etv5b (ETS variant transcription factor 5b)
- metap2b (methionyl aminopeptidase 2b)
- vangl2 (VANGL planar cell polarity protein 2)
- plrg1 (pleiotropic regulator 1)
- dkc1 (dyskerin pseudouridine synthase 1)
- snw1 (SNW domain containing 1)
- ddx39ab (DExD-box helicase 39Ab)
- sall4 (spalt-like transcription factor 4)
- rasl11b (RAS-like, family 11, member B)
- kri1 (KRI1 homolog)
- psenen (presenilin enhancer, gamma-secretase subunit)
- dhfr (dihydrofolate reductase)
- cenpw (centromere protein W)
